CTD Gene-Disease Associations
Organism: Homo sapiens
Source: Harmonizome
Disease-gene interactions from manually curated literature

## Mental Retardation, X-Linked, Syndromic, Christianson Type
Genes: SLC9A6

## Thrombophilia due to Activated Protein C Resistance
Genes: F5

## ECTOPIA LENTIS 2, ISOLATED, AUTOSOMAL RECESSIVE
Genes: ADAMTSL4

## Mental Retardation, X-Linked 93
Genes: BRWD3

## Epiphyseal Dysplasia, Multiple, with Myopia and Conductive Deafness
Genes: COL2A1

## Cancer, Familial, with In Vitro Radioresistance
Genes: BRCD1

## HIGH DENSITY LIPOPROTEIN CHOLESTEROL LEVEL QUANTITATIVE TRAIT LOCUS 3
Genes: HDLC3

## Long Qt Syndrome 3
Genes: SCN5A

## Myopathy, Myosin Storage
Genes: MYH7

## GREENBERG DYSPLASIA
Genes: LBR

## Spinocerebellar Ataxia, Autosomal Recessive 9
Genes: COQ8A

## Digeorge Syndrome/Velocardiofacial Syndrome Complex 2
Genes: DGS2

## Acromesomelic dysplasia, Maroteaux type
An acromesomelic dysplasia that has_material_basis_in mutation in NPR-B receptor which results_in severe dwarfism, abnormalities of the located_in vertebral column and shortening of middle and distal segments in the located_in limb. (Human Disease Ontology, DOID_0080050)
Genes: NPR2

## Radiation induced meningioma
Genes: MNRI

## Cone Dystrophy 3
Genes: GUCA1A

## Van Maldergem Wetzburger Verloes syndrome
Genes: FAT4, DCHS1

## Norman Roberts lissencephaly syndrome
Genes: RELN

## PAGET DISEASE, JUVENILE
Genes: TNFRSF11B

## Dyskeratosis Congenita, Autosomal Recessive
Genes: NHP2, NOP10

## Mesangial sclerosis, diffuse
Genes: LAMB2

## Respiratory Paralysis
Inability to move the muscles of respiration. (Human Phenotype Ontology, HP_0002203)
Genes: TNF, FOS, CASP3

## Tumoral Calcinosis, Hyperphosphatemic, Familial
Genes: GALNT3, FGF23, KL

## Hydrocephalus, X-linked
A cerebral degeneration characterized by an abnormal accumulation of cerebrospinal fluid in the ventricles of the brain, leading to progressive enlargement of the head. (Human Disease Ontology, DOID_10908)
Genes: L1CAM

## Maturity-Onset Diabetes of the Young, Type 1
Genes: INS, HNF4A

## Ceroid Lipofuscinosis, Neuronal, 7
Genes: MFSD8

## BODY MASS INDEX QUANTITATIVE TRAIT LOCUS 8
Genes: BMIQ8

## Adrenal hyperplasia 2
Genes: HSD3B2

## Goiter, Multinodular 3
Genes: MNG3

## Prieto X-linked mental retardation syndrome
Genes: WNK3

## Jaundice, Chronic Idiopathic
Genes: ABCC2

